GO term: enoyl-CoA hydratase activity
Species: Danio rerio
Database: Gene Ontology annotations
Description: Catalysis of the reaction: a 3-hydroxy-fatty acyl-CoA = a enoyl-CoA + H2O. This reaction usually occurs in the reverse direction, leading to the reduction of the double bound of enoyl-CoA in position 2 or 3. Specific reactions catalyzed include: a 4-saturated-(3S)-3-hydroxyacyl-CoA = a (3E)-enoyl-CoA + H2O and a (3S)-3-hydroxyacyl-CoA = a (2E)-enoyl-CoA + H2O.
Identifier: GO:0004300
Synonyms: 3-hydroxy-fatty acyl-CoA dehydratase; 3-hydroxyacyl-CoA dehydratase; short-chain enoyl-CoA hydratase activity
Parent terms: is a hydro-lyase activity
Child terms with annotated genes: 3-hydroxyacyl-CoA dehydratase activity (5)
Aspect: molecular function
Evidence codes: IBA biological aspect of ancestor; IEA electronic annotation; ISS sequence or structural similarity

Genes annotated directly (4):
- auh (AU RNA binding methylglutaconyl-CoA hydratase): enables, IBA; IEA
- echdc2 (enoyl-CoA hydratase domain containing 2): enables, IEA
- echs1 (enoyl-CoA hydratase, short chain 1): enables, IEA
- ehhadh (enoyl-CoA hydratase and 3-hydroxyacyl CoA dehydrogenase): enables, IEA; ISS

Further genes annotated to more specific terms (4):
hacd4 hacd2 hacd1 hacd3
